Gene list: PMC7205785-JCMM-24-4981-s006.xlsx-up siWTAP Vs siNC-siWTAP Vs siNC Up-Regulated Genes
Species: Homo sapiens
Database: Enrichr library Rummagene signatures
Study: PMC7205785
Set type: gene sets mined from supplementary tables of open-access papers
Resource: https://rummagene.com/

Labelled up (455):
DENND10, MRPL41, PRR5, GMPPA, PEPD, LATS2, KLHL22, FAAP100, MRTFA, BCL7A, DGUOK, RILPL1, ZNF600, ANGPT2, TFRC, H3C13, H1-5, TESK1, LDB2, IQCE, COQ2, UBTD1, LDB1, ZNF708, GCAT,
CNTNAP3, SOX12, GINS3, SLC35E2A, DVL1, USP13, MAPK12, HSPB1, RGCC, MSL1, PFKL, NOMO3, DPH3P1, TSPAN13, CRELD2, PRMT6, OXLD1, BCKDK, MTCH2, MGLL, NUCKS1, PPDPF, NENF, IDH2, MBLAC2,
ZNF787, EPOP, AKR7L, ZBTB46, TOE1, ESRP2, CAMLG, ZNF142, SHISA5, KCTD16, STRIP2, EPN1, RAC3, ITPRIPL1, PDE2A, MECP2, TUBG2, SUFU, FBLN5, CCDC85B, DOHH, CHST14, RPP25, FBRSL1, BFSP1,
ALDH1B1, NOLC1, STEAP1B, DBN1, CCDC107, MED22, PHKA1, POMGNT1, ESRRA, CLDN5, MCRIP2, ANGPTL2, PDE3A, ACO1, CC2D1A, PDE3B, CATSPER2, TRUB1, LTBP2, SYDE2, NOMO1, TPM2, ZNF493, MRPL36, CHAF1A,
SCRIB, RBFA, KIF15, INPP4A, FAM86B1, FGFR4, HSD17B6, MLLT3, SLC66A2, SLC35B2, SMTN, TMEM134, ADRB1, SCAND1, KCTD11, ZNF354C, EGLN2, GAS2L1, KIT, H2AC4, PLXNB1, BRI3BP, RIOK2, DCHS1, DGCR2,
BCL7C, OSBPL11, MARCHF3, RGL3, HAUS8, PER2, TMEM117, SLC2A1, CTDSPL, IMPDH1, LRP3, PRDX4, SEMA6B, SPRING1, AFMID, CDR2L, VWA1, SSU72, MAP2K2, SLX9, RGS19, SLC27A4, HACL2, GHRL, SERF1B,
NOL4L, NOMO2, CDYL, ZNF585A, ZNF90, CCNE1, BAIAP2, KDM2B, CSNK1G2, TMEM201, SORBS3, FAM171A1, METTL2B, RPRD2, UST, CLEC14A, SMARCD3, LRFN4, SFXN2, DPP7, ETAA1, PRPF19, CNTROB, TYSND1, ARHGEF9,
ZNF267, VOPP1, RAVER1, EGFL7, FGFRL1, PGAM5, SCD, TLL1, CSK, NAF1, SH2D3C, ANKRD33, LNX2, CCNF, GPRIN1, PCNX3, ZNF718, AADAT, CNTNAP3B, ZNF732, BCL2L1, FBXW5, RPUSD1, ARHGAP39, CNTNAP3C,
RUVBL2, SLC35E2B, ID1, NEGR1, MAGED1, CCDC40, DIPK2B, MCEE, SLC6A16, ACTR1B, HACD3, DYNC2LI1, BCL7B, MARS2, NR2F2, SMN1, CYP27A1, NABP2, DPH2, MICAL2, H3C14, LYPLA2, BTBD2, EEF2KMT, NES,
BUD13, TCF3, KRT7, EIF3F, SOX4, ZNF585B, ICAM2, APLP1, PJA1, H3C15, NACC2, ZNF490, ZNF579, MPZL2, PHF3, PANK1, ZNF397, LIMK1, KRTCAP2, FAM3A, FAM50B, MAML1, ST6GALNAC4, PEX6, HIC1,
MRPS34, VPS37B, MEX3A, MTIF3, H2AJ, DUSP22, MT2A, ULK3, PPM1F, AASDHPPT, RNF187, SORD, STK33, PKP4, BCAM, CCDC32, LRRC36, RRP9, MEGF9, RBM15, TMEM39A, LPCAT1, H3-3A, TSEN34, SIVA1,
STK11, SCARA3, MIIP, ZNF726, RNF41, RAB11FIP4, FAM86B2, CBX6, CTSF, SNRNP25, FEZ1, RRM1, H2AC7, ZNF180, FSCN1, GPSM1, CXCL12, HABP4, CARS2, ETV1, CTSD, INTS2, SHISA2, G6PC3, KLHDC3,
GLE1, ABT1, SDF2L1, ZFP62, SMN2, TUBD1, RFLNB, AKAP1, ITGA9, TBL2, GNAI2, ADHFE1, PEX16, DENND10P1, DPH3, H2AX, FLACC1, AKR7A3, MECR, GLTP, SHISA3, MRAS, HS6ST1, TMEM160, MED30,
IER5L, HYAL2, RALGPS1, ADAMTS4, NME4, SPG7, POLN, GNG11, ST3GAL4, CYB5R5, PRKAR2A, DUSP23, DPH5, RANBP2, ESS2, LPP, ZNF117, HMOX1, HEY2, ROGDI, CBS, SERF1A, FOS, H1-3, AGO1,
TPM4, PLEKHG4, TRIM65, UBTF, DIXDC1, CENPB, CA11, MYBBP1A, ADAMTS9, PITPNM2, TMEM41A, PIP5K1C, ZSWIM5, VAMP7, SSNA1, MVB12B, RPS6KA4, MT1X, TTLL12, FBLN7, PECR, PSPH, KCTD1, ZDHHC8, G3BP2,
EIF4EBP1, ZNF777, PROSER3, ENC1, TMEM97, MEX3D, KANK1, TMED8, NDST1, PHACTR2, ADAM15, USP21, NDRG3, ZNF716, METTL2A, PTMS, WDR76, FDXR, NUP107, ZNF880, ZNF728, NHSL2, STEAP1, ADAMTSL1, CDK4,
ORAI1, H3-5, AKR7A2, TRABD, SLC25A42, BRPF1, CBX1, IER3IP1, BICD2, CAD, TPGS1, TSHZ3, SMAD6, H2AC8, LAMA4, EFEMP1, POGLUT2, ZNF593, CDC42EP1, DVL1P1, TEAD2, GANAB, VARS2, FANCB, DCAF15,
ZNF595, HEMK2, SCRN2, ZBTB45, ZNF414, GSTM4, ZW10, CDCA7, UIMC1, NELFB, CTIF, ZSWIM4, CRLS1, RABL6, BEND3, VAT1, KRT80, CCDC57, DYSF, ZFP64, POLM, CENPM, FBXL15, MMP14, ADAMTS1,
NPM3, THAP7, LARGE1, PLOD1, EHD2
